PTPRJ
Homo sapiens, Harmonizome dataset DEPOD Substrates of Phosphatases

protein tyrosine phosphatase, receptor type, J. The protein encoded by this gene is a member of the protein tyrosine phosphatase (PTP) family. PTPs are known to be signaling molecules that regulate a variety of cellular processes, including cell growth, differentiation, mitotic cycle, and oncogenic transformation. This PTP possesses an extracellular region containing five fibronectin type III repeats, a single transmembrane region, and a single intracytoplasmic catalytic domain, and thus represents a receptor-type PTP. This protein is present in all hematopoietic lineages, and was shown to negatively regulate T cell receptor signaling possibly through interfering with the phosphorylation of Phospholipase C Gamma 1 and Linker for Activation of T Cells. This protein can also dephosphorylate the PDGF beta receptor, and may be involved in UV-induced signal transduction. Multiple transcript variants encoding different isoforms have been found for this gene. [provided by RefSeq, Jul 2008] (NCBI Entrez Gene Database, 5795)

Link: http://www.koehn.embl.de/depod/showp.php?gene=PTPRJ
Set type: phosphatase
Association: substrate-phosphatase associations from curation of literature and protein informatics databases
Measurement: association by data aggregation

Genes (17):
- PIK3R1 (phosphoinositide-3-kinase regulatory subunit 1)
- PDGFRB (platelet derived growth factor receptor beta)
- FYN (FYN proto-oncogene, Src family tyrosine kinase)
- LAT (linker for activation of T cells)
- SRC (SRC proto-oncogene, non-receptor tyrosine kinase)
- LYN (LYN proto-oncogene, Src family tyrosine kinase)
- OCLN (occludin)
- EGFR (epidermal growth factor receptor)
- CBL (Cbl proto-oncogene)
- MET (MET proto-oncogene, receptor tyrosine kinase)
- RET (ret proto-oncogene)
- PLCG1 (phospholipase C gamma 1)
- MAPK1 (mitogen-activated protein kinase 1)
- MAPK3 (mitogen-activated protein kinase 3)
- TJP1 (tight junction protein 1)
- KDR (kinase insert domain receptor)
- CTNND1 (catenin delta 1)
